Organism: Homo sapiens
Source: Enrichr library Jensen COMPARTMENTS
Set type: proteins located in a subcellular compartment
Resource: http://compartments.jensenlab.org/

Genes (63):
AMER1, ANG, AP4M1, ARHGEF1, ASZ1, BCO1, BFSP2, CDCA4, CDK2, CLPB, COL2A1, CRYZ, CTDSPL, CTNNBL1, CTTNBP2, DECR1, DHX9, DNAJB1, ELP6, FAM3B, FDX1, FES, FICD, FUCA1, GPHN,
HSCB, HSPE1, IL17C, INF2, ISCU, ITCH, LGR5, LPP, MBL2, MGAM, MOXD1, MRAP, NEGR1, NFU1, NIFK, NIT1, PATZ1, PDGFB, PRDM10, RAD51, REEP5, RPS12, SERPINB3, SET, SETD2,
SLC11A1, SLC11A2, SLC26A2, SP7, SPIN3, STAG1, TACSTD2, TGM2, TNFRSF11A, TRIM31, VIT, WDTC1, XK

Set: Nitrogenase complex
